Organism: Homo sapiens
Source: SynGO expert annotations, shown on human orthologs

Genes annotated directly (4):
- CADM1 (cell adhesion molecule 1): (Cultured neurons, Genetic transformation, Over-expression, Confocal) PMID 23209303
- DAG1 (dystroglycan 1): (Intact tissue, Genetic transformation, Confocal, Whole-cell patch clamp) PMID 27707967
- FARP1 (FERM, ARH/RhoGEF and pleckstrin domain protein 1): (Cultured neurons, RNAi / shRNA, Over-expression, Confocal) PMID 23209303
- TENM2 (teneurin transmembrane protein 2): (Cultured neurons, Antagonist / agonist, Confocal, Optical physiology) PMID 21724987

Synaptic term: retrograde trans-synaptic signaling by trans-synaptic protein complex
Identifier: GO:0098942
Parent terms: under trans-synaptic signaling by trans-synaptic complex
